Organism: Homo sapiens
Source: Enrichr library Enrichr Users Contributed Lists 2020
Set type: gene lists contributed by users
Resource: https://maayanlab.cloud/Enrichr

Genes (49):
SERPINB13, CCBE1, SMAD4, WDR7, RNF152, GRP, BOD1L2, SERPINB10, PHLPP1, RELCH, SERPINB2, SERPINB8, MC4R, TXNL1, ALPK2, DYNAP, PMAIP1, TNFRSF11A, SEC11C, MBD2, BCL2, DCC, CPLX4, NEDD4L, FECH,
PIGN, MEX3C, SERPINB5, ZCCHC2, KDSR, SERPINB4, CDH20, MALT1, SERPINB7, RAB27B, BOD1, SERPINB12, POLI, ONECUT2, SERPINB11, TCF4, VPS4B, ST8SIA3, RAX, SERPINB3, LMAN1, ZNF532, STARD6, ELAC1

Gene set: HNSCC deletion
